Transcription factor: ZNF679 (zinc finger protein 679)
Species: Homo sapiens
Database: ChEA3 tissue library, urinary
Content: genes co-expressed with the factor in samples of this tissue

Co-expressed genes (300):
OR13C3, MTCYBP27, KRT18P58, MTATP6P11, MTCO1P25, MTCYBP10, ZFAND6P1, MTATP6P14, MTCYBP8, TRBV10-3, MTCYBP19, MTRNR2L3, RP11-643G16.3, MTCYBP7, RP11-654E17.2, RP5-1166A24.1, KCTD9P6, EIF4A2P4, MTCO1P35, MTND1P26, MTCYBP4, MT1P3, SLC6A7, MTCYBP5, COX6CP11,
EIF1P7, EIF4EP5, MTCO1P4, CTD-2020P22.1, BX842568.4, AL049872.1, PRRC2CP1, RP11-252O18.2, RP11-420H19.1, IGKV2OR2-2, MTCO1P8, PCMTD1P7, AC024082.3, MTND5P12, BLOC1S2P1, MTND3P19, GJA10, NAMPTP3, MTND5P29, IGHV1OR15-9, AC090804.1, RP11-30P6.1, RP11-42D20.1, RP11-249C24.12, ATP5F1AP1,
RP11-323A7.1, RP11-348M3.2, MTCYBP31, UROC1, RP5-991C6.2, CTD-2028E8.1, RPL7AP3, FDPSP1, KB-226F1.5, AC109815.2, ZNF648, MTND4P14, RP11-521P1.1, PKMP2, FABP3P2, KRT8P51, RP11-293D9.2, IGKV2OR2-8, HMGB1P16, ZKSCAN7P1, RP11-2L13.1, ATP5MC1P6, RP13-347D8.7, CTC-661I16.2, KRT18P20,
RCC2P8, MTCYBP12, RP11-10L12.1, CTBP2P7, SOCS5P5, RP11-613G13.1, IGKV2-36, RP11-344H11.5, MTND5P10, H4C12, RP5-854E16.2, NUDT4B, NUDT4P2, RP11-131O15.2, RPL23AP37, RP11-444B24.2, MTCO1P22, THAP12P6, MTCO1P53, RP11-279E1.1, BTBD10P1, RP3-417G15.1, SOD1P1, RP11-351I24.3, HMGB1P17,
H3P38, ATP4A, RP11-278L15.3, RP4-570O12.2, RP11-542E6.3, ATF4P1, ATF4P2, RP11-409C19.2, RP11-307L3.2, RPS20P35, CYCSP1, AC079150.2, RPL34P27, EXOC5P1, NDUFB9P2, NUS1P4, RP11-666O2.5, MTRNR2L10, BMI1P1, RP11-766H1.1, SNRPGP8, TGIF1P1, EIF1P4, AC079112.1, RPL7AP56,
SDC4P, IGHV3OR16-10, SEC14L1P1, RP11-390K5.1, RP1-138B7.6, HPRT1P2, ZSWIM5P3, MTCO1P45, HMGB1P30, RPS4XP19, AC005534.6, ALDOAP1, USP9YP21, UBA52P6, CTB-158E9.2, SLC25A5P8, RP11-342M1.7, PKMP4, CTA-440B3.1, ZNF534, RP11-804M7.2, ALDOAP2, THAP12P2, RP11-411B10.8, ELOCP30,
AC097523.3, MTND1P2, AC013470.6, MTRNR2L13, RP1-91J24.1, RP11-555H23.1, RPL7P43, AC092573.2, RP11-336A10.7, AC092638.2, COX6CP10, RNF103-CHMP3, PRELID3BP4, RP11-517P14.7, TGIF2LX, CDV3P1, MAPRE1P1, COX5BP1, RPS16P8, SETP7, RP11-452K12.6, RP3-406A7.3, RP11-561N12.2, RP11-365F18.1, RP5-875H3.2,
IGHV3OR15-7, RP11-1394O16.1, RP11-325O24.2, COX6CP16, RP11-883G10.1, RP11-815J4.5, RPL23AP57, RP11-325P15.2, BRDTP1, KRT18P43, SNRPCP15, TUBBP8, UBBP3, BRWD1P1, KRT8P24, RPS26P2, RAC1P9, ATP5MC1P7, TUBB8P9, CYP4F9P, RPS4XP10, AC139143.2, PKMP1, RP11-598O8.1, USP9YP13,
KRT8P10, OR2M1P, RPS15AP9, ATP5F1BP1, CTC-471J1.10, RAB1C, RCC2P4, PPIAP30, TMED10P1, RP11-8J9.5, RP11-123M21.2, HS6ST1P1, DMRTC1, CNN2P10, CHCHD3P1, AD000091.3, RP11-747E23.1, SDAD1P2, PTP4A1P2, RP11-514O12.4, ATP5MC2P1, RP6-29D12.3, AC013439.4, POTEKP, RP11-154D3.1,
SSX2, GAPDHP22, RP11-144C15.1, TIMCCP1, SOCS5P3, SLC31A1P1, SLC25A2, RBPMS2P1, RP11-480I12.2, MRPL50P1, FRG1GP, TOMM22P5, SEPTIN7P7, RP4-771M4.2, RNFT1P3, GOT2P2, OR4A11P, OR2M4, R3HDM2P2, CALM2P3, FNDC9, XTBD1P1, DMRTC1B, RP11-147K6.2, FAM9A,
CTD-2132N18.3, SUCLA2P3, ABCF2P1, RP11-471J7.1, DAZAP2P1, TLK1P1, GLDCP1, RPL41P1, COX6CP7, HNRNPA1P64, RP5-1053E7.3, BRD7P2, HMGA1P8, ST13P6, RP11-204K16.1, RP11-307I14.2, PRR13P4, SRSF1P1, RP11-164H5.1, RANP4, PSMC1P8, KRT18P4, RP11-521A24.1, GS1-309P15.4, CCNQP3,
HNRNPCP10, HMGA1P6, DDX43, RPLP1P11, OR7E59P, ZNF33CP, RP11-96J19.1, GNAQP1, CTC-278L1.1, RP11-253I19.4, AC007238.1, BTBD6P1, BET1P1, FTLP1, ARL6IP1P1, RP11-30K9.7, VDAC1P5, RPL17P20, RP11-641C17.1, RPL30P14, CNOT6LP1, RPL17P51, AC111200.7, KRT89P, OR4A16
